Structure: whole organism (part 2 of 26)
Species: Danio rerio
Database: Alliance of Genome Resources curated wild-type expression
Description: Anatomical structure that is an individual member of Danio rerio.
Identifier: ZFA:0001094
Synonyms: multi-cellular organism
Parent terms: is a anatomical structure
Child terms with annotated genes: male organism (1486); female organism (1711); compound organ (8916); embryonic structure (3546); organism subdivision (6641); anatomical system (9646); portion of organism substance (351); cell (3033)
Aspect: zebrafish anatomy
Further genes annotated only to more specific terms: 4514

Genes expressed here, continued:
- cgasb: (Larval:Protruding-mouth, RT-PCR) PMID:32285982; (Pharyngula:Prim-25, RT-PCR) PMID:32285982; 6 more
- bnip1a: (Gastrula:Bud, RNA in situ) PMID:23725763; (Gastrula:Shield, RNA in situ) PMID:23725763; 2 more
- rfx2: (Cleavage:64-cell, RNA in situ) PMID:22233545
- dusp19b: (Pharyngula:Prim-25, RNA in situ); (Segmentation:10-13 somites, RNA in situ); 32 more
- s100a10a: (Segmentation:26+ somites, RT-PCR) PMID:25139857; (Larval:Protruding-mouth, RT-PCR) PMID:31546038
- wnt11f2: (Blastula:30%-epiboly, RT-PCR) PMID:20463883; (Blastula:30%-epiboly, RT-PCR) PMID:20564202; 22 more
- tpd52: (Larval:Protruding-mouth, RT-PCR) PMID:33166425
- vps53: (Gastrula:50%-epiboly, RNA in situ); (Gastrula:75%-epiboly, RNA in situ); 32 more
- ccng2: (Pharyngula:Prim-15, RT-PCR) PMID:30174136
- araf: (Blastula:Dome, RT-PCR) PMID:26306042; (Blastula:Sphere, RT-PCR) PMID:26306042; 37 more
- hoxc13a: (Pharyngula:Prim-25, RT-PCR) PMID:17851529
- septin4a: (Larval:Protruding-mouth, RT-PCR) PMID:36855298; (Larval:Day 4, RNA-seq) PMID:35460543
- oxnad1 (oxidoreductase NAD-binding domain containing 1): (Pharyngula:High-pec, RNA in situ); (Gastrula:75%-epiboly, RNA in situ); 32 more
- f11r.1: (Pharyngula:Prim-5, western) PMID:37123221; (Gastrula:Shield, RNA in situ) PMID:22815827
- snord31.1: (Hatching:Long-pec, expression assay) PMID:27142762
- paplnb: (Blastula:Dome, RNA in situ); (Hatching:Long-pec, RNA in situ); 32 more
- taf5: (Larval:Day 4, RT-PCR) PMID:37746814
- apoea: (Larval:Protruding-mouth, RT-PCR) PMID:36948605; (Larval:Protruding-mouth, RT-PCR) PMID:38235293; 4 more
- ercc6: (Larval:Day 5, RT-PCR) PMID:41527836
- myf6: (Hatching:Long-pec, RT-PCR) PMID:30516436; (Segmentation:10-13 somites, RT-PCR); 2 more
- itgb4 (integrin subunit beta 4): (Larval:Protruding-mouth, RT-PCR) PMID:21191402; (Hatching:Pec-fin, RT-PCR) PMID:21191402; 8 more
- stab2: (Pharyngula:Prim-5, RT-PCR) PMID:36551964; (Larval:Days 14-20, RT-PCR) PMID:35247629
- stc1l: (Segmentation:10-13 somites, RT-PCR) PMID:19073903; (Gastrula:50%-epiboly, RT-PCR) PMID:19073903; 33 more
- dscc1: (Blastula:Oblong, RNA in situ); (Cleavage:64-cell, RNA in situ); 32 more
- atf6: (Larval:Day 5, RNA in situ) PMID:36320410; (Larval:Day 5, RNA in situ) PMID:21488074; 20 more
- pggt1b: (Cleavage:2-cell, RNA in situ); (Gastrula:Bud, RNA in situ); 36 more
- cdk5rap2: (Cleavage:4-cell, RNA in situ) PMID:29708497
- pou3f1: (Pharyngula:Prim-25, northern) PMID:9016656; (Larval:Days 7-13, northern) PMID:9016656; 18 more
- odam: (Larval:Day 4, RT-PCR) PMID:32117623; (Adult, RT-PCR) PMID:37009414
- rab11a: (Segmentation:1-4 somites, RNA in situ); (Cleavage:2-cell, RNA in situ); 80 more
- sec24d: (Gastrula:75%-epiboly, RT-PCR) PMID:20442775; (Blastula:30%-epiboly, RT-PCR) PMID:20442775; 36 more
- ight2: (Segmentation:5-9 somites, RT-PCR) PMID:19931913; (Hatching:Long-pec, RT-PCR) PMID:19931913; 7 more
- ints2: (Blastula:256-cell, RNA in situ); (Blastula:30%-epiboly, RNA in situ); 32 more
- zgc:112496: (Pharyngula:High-pec, RNA in situ); (Cleavage:4-cell, RNA in situ); 32 more
- myb: (Larval:Day 4, RT-PCR) PMID:28841206; (Hatching:Long-pec, RNA-seq) PMID:32832870; 42 more
- cd164: (Segmentation:1-4 somites, RNA in situ); (Gastrula:Bud, RNA in situ); 37 more
- sh2b1: (Cleavage:8-cell, RNA in situ) PMID:40915553; (Gastrula:Shield, RNA in situ) PMID:40915553; 1 more
- zgc:112966: (Blastula:1k-cell, RNA in situ); (Zygote:1-cell, RNA in situ); 32 more
- dcph1: (Blastula:Oblong, RNA in situ); (Zygote:1-cell, RNA in situ); 32 more
- c3a.3: (Larval:Days 7-13, RT-PCR) PMID:24926798; (Larval:Protruding-mouth, RT-PCR) PMID:31271837; 13 more
- afg1lb: (Segmentation:26+ somites, RT-PCR) PMID:25139857
- timd4 (T cell immunoglobulin and mucin domain containing 4): (Blastula:High, RNA in situ); (Blastula:Sphere, RNA in situ); 32 more
- sart3: (Hatching:Long-pec, RNA in situ) PMID:17416673; (Segmentation:20-25 somites, RNA in situ) PMID:17416673
- ddx52: (Larval:Days 7-13, RT-PCR) PMID:34323273
- siah1: (Pharyngula:Prim-5, RT-PCR) PMID:31189662
- arhgap11a: (Segmentation:20-25 somites, RNA in situ); (Cleavage:8-cell, RNA in situ); 33 more
- cacng2b: (Larval:Day 4, RT-PCR) PMID:26178704; (Pharyngula:Prim-25, RT-PCR) PMID:26178704; 5 more
- capzb (capping actin protein of muscle Z-line subunit beta): (Pharyngula:Prim-5, RNA in situ) PMID:26758871; (Cleavage:2-cell, RNA in situ) PMID:26758871; 4 more
- coil: (Blastula:1k-cell, RNA in situ); (Blastula:256-cell, RNA in situ); 32 more
- calca: (Gastrula:Shield, RT-PCR) PMID:21542008; (Pharyngula:Prim-15, RT-PCR) PMID:21542008; 19 more
- slc2a1a: (Hatching:Pec-fin, RT-PCR) PMID:19458281; (Pharyngula:Prim-15, RT-PCR) PMID:19458281; 44 more
- pard3ab: (Pharyngula:High-pec, RNA in situ); (Blastula:1k-cell, RNA in situ); 33 more
- gfap: (Larval:Day 6, RT-PCR) PMID:37474883; (Larval:Day 6, RT-PCR) PMID:34403568; 15 more
- arhgef12b: (Gastrula:Shield, RNA in situ) PMID:31467124; (Cleavage:4-cell, RNA in situ) PMID:31467124; 1 more
- clrn1: (Segmentation:26+ somites, RNA in situ); (Cleavage:4-cell, RNA in situ); 33 more
- mgst1.2: (Hatching:Pec-fin, RT-PCR) PMID:29702404; (Blastula:Oblong, RT-PCR) PMID:29702404; 31 more
- alkbh4: (Blastula:128-cell, RT-PCR) PMID:28924386; (Blastula:Sphere, RT-PCR) PMID:28924386; 7 more
- phf13: (Larval:Day 5, RNA-seq) PMID:40649845
- def6b: (Larval:Protruding-mouth, RT-PCR) PMID:24177263
- birc5a: (Blastula:High, RT-PCR) PMID:23637620; (Larval:Protruding-mouth, RT-PCR) PMID:23637620; 34 more
- ndufb9 (NADH:ubiquinone oxidoreductase subunit B9): (Cleavage:4-cell, RNA in situ); (Blastula:Sphere, RNA in situ); 32 more
- ndrg2: (Segmentation:14-19 somites, RNA in situ) PMID:34665878; (Hatching:Long-pec, RNA in situ) PMID:34665878; 3 more
- mt-co3: (Pharyngula:Prim-5, expression assay) PMID:29486245
- mt-th: (Adult, northern) PMID:30137487; (Pharyngula:Prim-5, expression assay) PMID:29486245
- stat6: (Pharyngula:Prim-5, RNA in situ); (Gastrula:Bud, RNA in situ); 32 more
- ncaph: (Blastula:512-cell, RNA in situ) PMID:19586528
- tmbim1a: (Segmentation:1-4 somites, RNA in situ); (Hatching:Pec-fin, RNA in situ); 32 more
- kita: (Blastula:256-cell, RT-PCR) PMID:20200213; (Blastula:Oblong, RT-PCR) PMID:20200213; 36 more
- im:7152564: (Blastula:Dome, RNA in situ); (Pharyngula:High-pec, RNA in situ); 32 more
- chst12b.1 (carbohydrate sulfotransferase 12b, tandem duplicate 1): (Segmentation:1-4 somites, RNA in situ) PMID:25793894; (Segmentation:14-19 somites, RNA in situ) PMID:25793894; 1 more
- leg1.2: (Larval:Day 4, RT-PCR) PMID:21857963; (Hatching:Long-pec, RT-PCR) PMID:21857963; 2 more
- gspt1: (Hatching:Long-pec, RNA in situ); (Pharyngula:High-pec, RNA in situ)
- mrpl41: (Pharyngula:Prim-5, RNA in situ); (Blastula:256-cell, RNA in situ); 32 more
- atp2b1a: (Segmentation:26+ somites, RNA in situ); (Segmentation:1-4 somites, RT-PCR) PMID:21084119; 64 more
- hhex: (Hatching:Long-pec, RT-PCR) PMID:18585699; (Hatching:Long-pec, RT-PCR) PMID:38699158; 6 more
- eif4a3: (Segmentation:20-25 somites, immunohistochemistry) PMID:32502192; (Segmentation:26+ somites, immunohistochemistry) PMID:32502192; 2 more
- ccr10: (Cleavage:32-cell, RNA in situ); (Gastrula:Bud, RNA in situ); 32 more
- atg5: (Zygote:1-cell, RT-PCR) PMID:22082871; (Zygote:1-cell, RT-PCR) PMID:24441423; 49 more
- adamts12: (Blastula:Dome, RT-PCR) PMID:25879701; (Larval:Day 5, RT-PCR) PMID:25879701; 37 more
- borcs7: (Cleavage:64-cell, RNA in situ); (Larval:Protruding-mouth, RT-PCR) PMID:32984406; 33 more
- naca: (Cleavage:8-cell, RT-PCR) PMID:19211926; (Cleavage:32-cell, RT-PCR) PMID:19211926; 40 more
- ssbp3a: (Blastula:Sphere, RNA in situ) PMID:21056553; (Gastrula:75%-epiboly, RNA in situ) PMID:21056553; 1 more
- dctn4: (Gastrula:Shield, RNA in situ); (Cleavage:32-cell, RNA in situ); 32 more
- calb1: (Hatching:Long-pec, RT-PCR) PMID:40054062
- rac1l: (Gastrula:Bud, RT-PCR) PMID:32097584; (Larval:Protruding-mouth, RT-PCR) PMID:41393511
- mapda: (Adult, RT-PCR) PMID:26769247
- marcksa: (Zygote:1-cell, RNA in situ); (Segmentation:1-4 somites, RT-PCR) PMID:21809467; 71 more
- spdya: (Blastula:512-cell, RNA in situ); (Cleavage:32-cell, RNA in situ); 32 more
- hbba2 (hemoglobin, beta adult 2): (Segmentation:1-4 somites, RNA in situ); (Cleavage:4-cell, RNA in situ); 39 more
- dtx3: (Cleavage:4-cell, RNA in situ); (Segmentation:10-13 somites, RNA in situ); 32 more
- prf1.3: (Segmentation:14-19 somites, RT-PCR) PMID:26087843; (Blastula:Dome, RT-PCR) PMID:26087843; 39 more
- chrm2b: (Larval:Protruding-mouth, RT-PCR) PMID:41393511
- znf143b: (Pharyngula:Prim-5, RT-PCR) PMID:31969120; (Segmentation:14-19 somites, RT-PCR) PMID:31969120; 2 more
- birc2: (Gastrula:90%-epiboly, RT-PCR) PMID:34887869; (Gastrula:Bud, RT-PCR) PMID:34887869; 22 more
- mag: (Hatching:Pec-fin, RT-PCR) PMID:41837557; (Larval:Protruding-mouth, RT-PCR) PMID:30448381; 5 more
- adgre11: (Larval:Protruding-mouth, RT-PCR) PMID:25715737; (Gastrula:75%-epiboly, RT-PCR) PMID:25715737; 35 more
- ubiad1: (Pharyngula:Prim-5, RNA in situ) PMID:23374346; (Blastula:Dome, RT-PCR) PMID:23374346; 33 more
- hoxa10b: (Pharyngula:Prim-5, RT-PCR) PMID:23554940
- vps11: (Cleavage:64-cell, RT-PCR) PMID:21330665; (Pharyngula:Prim-25, RT-PCR) PMID:21330665; 36 more
- col6a1: (Pharyngula:Prim-25, RT-PCR) PMID:26362255; (Juvenile:Days 30-44, RT-PCR) PMID:26362255; 16 more
- stx16: (Segmentation:5-9 somites, RNA in situ); (Cleavage:8-cell, RNA in situ); 33 more
- sst1.1: (Larval:Days 7-13, RT-PCR) PMID:33248229; (Larval:Day 4, RT-PCR) PMID:22245570; 1 more
- egfl6 (EGF like domain multiple 6): (Segmentation:1-4 somites, RT-PCR) PMID:25952972; (Segmentation:14-19 somites, RT-PCR) PMID:25952972; 8 more
- rac1a: (Segmentation:26+ somites, western) PMID:16569702; (Larval:Protruding-mouth, RT-PCR) PMID:38485506; 33 more
- npas2: (Larval:Day 6, RT-PCR) PMID:34769181
- tmem38b: (Cleavage:16-cell, RT-PCR) PMID:36755921; (Cleavage:32-cell, RT-PCR) PMID:36755921; 16 more
- nfe2l3: (Hatching:Long-pec, RT-PCR) PMID:23454196; (Larval:Day 4, RT-PCR) PMID:24298298; 1 more
- mir214a: (Pharyngula:Prim-25, RT-PCR) PMID:29487295; (Hatching:Long-pec, northern) PMID:17220889; 30 more
- dcdc2b: (Segmentation:14-19 somites, RT-PCR) PMID:28440030; (Hatching:Long-pec, RT-PCR) PMID:37237337; 3 more
- slc5a3b: (Zygote:1-cell, RNA in situ); (Cleavage:64-cell, RNA in situ); 32 more
- snu13b: (Hatching:Long-pec, RNA in situ); (Pharyngula:High-pec, RNA in situ)
- ireb2 (iron responsive element binding protein 2): (Blastula:Oblong, RNA in situ); (Pharyngula:High-pec, RNA in situ) PMID:16110529; 47 more
- aldh3a2b: (Larval:Protruding-mouth, RT-PCR) PMID:31217350
- mitfa: (Pharyngula:Prim-25, expression assay) PMID:31199790; (Pharyngula:Prim-15, RT-PCR) PMID:26278158; 51 more
- sb:eu735: (Segmentation:1-4 somites, RNA in situ); (Gastrula:Shield, RNA in situ); 32 more
- pku300: (Pharyngula:Prim-5, RNA in situ) PMID:23418350; (Hatching:Long-pec, RNA in situ) PMID:23418350; 1 more
- acot19: (Zygote:1-cell, RNA in situ); (Blastula:High, RNA in situ); 34 more
- fut8a: (Pharyngula:Prim-5, RT-PCR) PMID:21425872; (Hatching:Long-pec, RT-PCR) PMID:21425872; 1 more
- fabp1b.1: (Larval:Day 5, RT-PCR) PMID:26658423; (Larval:Days 14-20, RT-PCR) PMID:26658423
- hoxa13a: (Pharyngula:Prim-5, RT-PCR) PMID:19222565; (Pharyngula:Prim-15, RT-PCR) PMID:19222565; 2 more
- grm1a: (Larval:Protruding-mouth, RT-PCR) PMID:41053757
- zgc:162184: (Larval:Day 5, RT-PCR) PMID:40049660
- il12bb: (Larval:Protruding-mouth, RT-PCR) PMID:17640376
- sb:eu613: (Gastrula:Germ-ring, RNA in situ); (Blastula:High, RNA in situ); 32 more
- smad7: (Segmentation:14-19 somites, RNA in situ); (Blastula:512-cell, RNA in situ); 38 more
- cers2b: (Gastrula:Shield, RT-PCR) PMID:28956531; (Cleavage:64-cell, RT-PCR) PMID:28956531; 1 more
- sb:eu324: (Pharyngula:Prim-25, RNA in situ); (Pharyngula:High-pec, RNA in situ); 32 more
- auts2b: (Segmentation:5-9 somites, RT-PCR) PMID:28626003; (Gastrula:90%-epiboly, RT-PCR) PMID:28626003; 15 more
- gsx2: (Segmentation:5-9 somites, RT-PCR) PMID:36184733; (Segmentation:20-25 somites, RT-PCR) PMID:36184733; 7 more
- prl2: (Segmentation:1-4 somites, RT-PCR) PMID:19584915; (Gastrula:Germ-ring, RT-PCR) PMID:19584915; 19 more
- agmo: (Cleavage:2-cell, RNA in situ); (Segmentation:26+ somites, RNA in situ); 35 more
- ube2l3b: (Larval:Protruding-mouth, RNA in situ); (Gastrula:Shield, RNA in situ)
- enam: (Adult, RT-PCR) PMID:37009414; (Larval:Day 5, RT-PCR) PMID:37009414
- slc18b1: (Pharyngula:Prim-15, RNA in situ); (Pharyngula:Prim-25, RNA in situ)
- hsd3b2 (hydroxy-delta-5-steroid dehydrogenase, 3 beta- and steroid delta-isomerase 2): (Blastula:128-cell, RT-PCR) PMID:25974401; (Segmentation:5-9 somites, RT-PCR) PMID:25974401; 42 more
- abl1: (Blastula:Dome, expression assay) PMID:23234507; (Segmentation:10-13 somites, expression assay) PMID:23234507; 27 more
- dre-mir-430a-5: (Pharyngula:Prim-5, northern) PMID:15774722; (Pharyngula:Prim-15, RNA in situ) PMID:16484454; 11 more
- slc4a1b (solute carrier family 4 member 1b (Diego blood group)): (Segmentation:20-25 somites, RT-PCR) PMID:21123736; (Larval:Day 5, RT-PCR) PMID:21123736; 7 more
- septin4b: (Larval:Protruding-mouth, RT-PCR) PMID:36855298
- fancm: (Hatching:Pec-fin, RT-PCR) PMID:19101574; (Pharyngula:Prim-15, RT-PCR) PMID:19101574; 27 more
- cmc2: (Blastula:512-cell, RNA in situ); (Gastrula:50%-epiboly, RNA in situ); 32 more
- hnf4a: (Blastula:Dome, RT-PCR) PMID:17703193; (Larval:Day 5, RT-PCR) PMID:26963759; 5 more
- vps26bl: (Pharyngula:Prim-15, RNA in situ); (Gastrula:Shield, RNA in situ); 32 more
- psmd3: (Segmentation:14-19 somites, RNA in situ); (Cleavage:32-cell, RNA in situ); 32 more
- tfr1b: (Segmentation:5-9 somites, RNA in situ); (Cleavage:8-cell, RNA in situ); 36 more
- per1b: (Larval:Day 5, RT-PCR) PMID:28680128; (Larval:Day 5, RT-PCR) PMID:25544291; 8 more
- pparaa: (Blastula:256-cell, RT-PCR) PMID:30358936; (Gastrula:Bud, RNA in situ) PMID:30358936; 10 more
- mhc1uxa2: (Blastula:30%-epiboly, RNA in situ); (Gastrula:75%-epiboly, RNA in situ); 32 more
- gtf2f2b (general transcription factor IIF subunit 2b): (Gastrula:Shield, RNA in situ); (Segmentation:20-25 somites, RNA in situ); 32 more
- trarg1b (trafficking regulator of GLUT4 (SLC2A4) 1b (gene/pseudogene)): (Larval:Day 5, RT-PCR) PMID:37141637
- si:dkey-4c15.13: (Blastula:High, RNA in situ); (Segmentation:5-9 somites, RNA in situ); 32 more
- mob3c: (Cleavage:4-cell, RNA in situ); (Pharyngula:Prim-5, RNA in situ); 32 more
- rbbp6: (Hatching:Pec-fin, RNA in situ); (Blastula:1k-cell, RNA in situ); 32 more
- sart1: (Pharyngula:Prim-5, RT-PCR) PMID:33105605; (Larval:Protruding-mouth, RNA-seq) PMID:33105605; 5 more
- ift38: (Segmentation:1-4 somites, RNA in situ) PMID:22102889; (Gastrula:Shield, RNA in situ) PMID:22102889; 6 more
- rbm39a: (Pharyngula:Prim-15, RT-PCR) PMID:30174136
- lman2la: (Larval:Protruding-mouth, western) PMID:18712783; (Pharyngula:Prim-5, western) PMID:18712783; 1 more
- pcna: (Segmentation:5-9 somites, RNA in situ) PMID:21546908; (Hatching:Long-pec, RT-PCR) PMID:17701034; 24 more
- mir124: (Hatching:Long-pec, northern) PMID:15919954; (Larval:Protruding-mouth, northern) PMID:15919954; 1 more
- slc9a3.2: (Larval:Protruding-mouth, western) PMID:23924428; (Larval:Day 4, RT-PCR) PMID:18322140; 4 more
- uqcrc2b: (Cleavage:64-cell, RT-PCR) PMID:22465854; (Gastrula:Shield, RT-PCR) PMID:22465854; 6 more
- tfdp1b: (Blastula:High, RNA in situ); (Blastula:1k-cell, RNA in situ); 32 more
- dnajc3a: (Larval:Days 7-13, RT-PCR) PMID:30718751; (Larval:Day 5, RT-PCR) PMID:33514607
- sb:eu477 (sb:eu477): (Cleavage:8-cell, RNA in situ); (Gastrula:Bud, RNA in situ); 32 more
- atp5pd: (Segmentation:5-9 somites, RT-PCR) PMID:30329053; (Gastrula:Shield, RT-PCR) PMID:30329053; 23 more
- col12a1b: (Segmentation:20-25 somites, RT-PCR) PMID:23325806; (Pharyngula:Prim-15, RT-PCR) PMID:23325806; 10 more
- map2k2a: (Segmentation:26+ somites, RNA in situ); (Blastula:Sphere, RNA in situ); 32 more
- asap1b: (Gastrula:Bud, RNA in situ) PMID:33194781; (Hatching:Long-pec, RT-PCR) PMID:33194781; 9 more
- ca10a: (Cleavage:32-cell, RT-PCR) PMID:26218428; (Pharyngula:Prim-15, RT-PCR) PMID:26218428; 37 more
- vps18: (Larval:Day 5, RT-PCR) PMID:16000385; (Pharyngula:Prim-25, RT-PCR) PMID:16000385; 70 more
- prdm8b: (Blastula:High, RNA in situ) PMID:18231586; (Blastula:1k-cell, RNA in situ) PMID:18231586; 12 more
- aspscr1: (Segmentation:5-9 somites, RNA in situ); (Segmentation:20-25 somites, RNA in situ); 32 more
- ogfod3: (Pharyngula:Prim-5, RT-PCR) PMID:34655691
- nipa2 (NIPA magnesium transporter 2): (Cleavage:4-cell, RNA in situ); (Blastula:30%-epiboly, RNA in situ); 32 more
- cisha: (Larval:Day 6, RT-PCR) PMID:24835394; (Larval:Protruding-mouth, RT-PCR) PMID:23300608; 9 more
- oprm1 (opioid receptor, mu 1): (Blastula:128-cell, RT-PCR) PMID:18082336; (Larval:Day 6, RT-PCR) PMID:18082336; 49 more
- acsl4b: (Pharyngula:Prim-5, RT-PCR) PMID:35563172; (Larval:Day 4, RT-PCR) PMID:35563172
- rab11fip2: (Segmentation:5-9 somites, RT-PCR) PMID:20463035
- utp20: (Segmentation:1-4 somites, RNA in situ); (Gastrula:75%-epiboly, RNA in situ); 7 more
- slc19a1: (Larval:Protruding-mouth, RT-PCR) PMID:38324257; (Hatching:Long-pec, RT-PCR) PMID:38324257; 5 more
- hspb15: (Larval:Day 4, RT-PCR) PMID:17888590; (Larval:Day 5, RT-PCR) PMID:17888590; 3 more
- tnfb: (Larval:Protruding-mouth, RNA-seq) PMID:31271837; (Segmentation:14-19 somites, RT-PCR) PMID:16888647; 76 more
- myh6: (Gastrula:75%-epiboly, RT-PCR) PMID:18661250; (Hatching:Long-pec, RT-PCR) PMID:39858599; 41 more
- sb:cb225: (Hatching:Long-pec, RNA in situ); (Pharyngula:High-pec, RNA in situ)
- cxcl8b.3: (Larval:Days 7-13, RT-PCR) PMID:18482437; (Pharyngula:Prim-5, RT-PCR) PMID:18482437; 14 more
- opn3: (Larval:Day 4, RT-PCR) PMID:29449560
- mbd4: (Larval:Protruding-mouth, RNA in situ) PMID:20850014
- ahcy: (Gastrula:75%-epiboly, RT-PCR) PMID:16754674; (Blastula:Dome, RNA in situ) PMID:19201949; 46 more
- si:ch211-185a18.2: (Hatching:Long-pec, RNA in situ) PMID:22028029; (Cleavage:8-cell, RNA in situ) PMID:22028029
- glulb: (Gastrula:Shield, RNA in situ); (Pharyngula:Prim-5, RT-PCR) PMID:30199544; 2 more
- vgll4a: (Cleavage:8-cell, RT-PCR) PMID:29454044; (Blastula:512-cell, RT-PCR) PMID:29454044; 38 more
- trpc6a: (Segmentation:5-9 somites, RNA in situ) PMID:18378501; (Pharyngula:Prim-5, RNA in situ) PMID:18378501; 1 more
- nphs2: (Pharyngula:Prim-5, RT-PCR) PMID:16102746; (Larval:Day 5, RT-PCR) PMID:35087838; 2 more
- lama5: (Pharyngula:Prim-5, RT-PCR) PMID:17919534; (Segmentation:14-19 somites, RNA in situ) PMID:21246659; 2 more
- fscn1a: (Blastula:1k-cell, RNA in situ) PMID:27545838; (Zygote:1-cell, RT-PCR) PMID:27545838; 9 more
- smyd4: (Cleavage:4-cell, RT-PCR) PMID:30110327; (Pharyngula:Prim-5, RT-PCR) PMID:30110327; 35 more
- erg: (Gastrula:75%-epiboly, RT-PCR) PMID:19027849; (Segmentation:20-25 somites, RT-PCR) PMID:19027849; 4 more
- miga1: (Segmentation:14-19 somites, RNA in situ); (Cleavage:16-cell, RNA in situ); 32 more
- col4a1: (Pharyngula:Prim-5, RNA in situ) PMID:37002899; (Larval:Day 6, RT-PCR) PMID:21191402; 26 more
- msna: (Gastrula:75%-epiboly, mass spec) PMID:16412219
- rwdd1: (Gastrula:Bud, RNA in situ); (Cleavage:4-cell, RNA in situ); 32 more
- zbtb8b (zinc finger and BTB domain containing 8B): (Pharyngula:Prim-5, RNA in situ); (Hatching:Long-pec, RNA in situ); 32 more
- wnt16: (Hatching:Long-pec, RT-PCR) PMID:34206401; (Gastrula:Shield, RT-PCR) PMID:21911385; 8 more
- rhbdd1: (Blastula:256-cell, RNA in situ); (Gastrula:Shield, RNA in situ); 32 more
- pop7 (POP7 homolog, ribonuclease P/MRP subunit): (Segmentation:10-13 somites, RNA in situ); (Cleavage:8-cell, RNA in situ); 32 more
- atoh1a: (Hatching:Long-pec, RT-PCR) PMID:41592563; (Hatching:Long-pec, RT-PCR) PMID:27146468; 7 more
- prkrip1: (Larval:Day 5, RNA-seq) PMID:40217412
- oxsr1a: (Adult, RT-PCR) PMID:36292952; (Larval:Protruding-mouth, RT-PCR) PMID:35545295; 4 more
- enosf1: (Blastula:Dome, RNA in situ); (Blastula:Dome, RNA in situ) PMID:21943404; 92 more
- grin3a: (Larval:Day 5, RT-PCR) PMID:30199544; (Larval:Day 4, RT-PCR) PMID:30199544
- snap25a: (Segmentation:5-9 somites, RT-PCR) PMID:22951640; (Blastula:Sphere, RT-PCR) PMID:31301200; 2 more
- akt3b: (Larval:Days 7-13, RT-PCR) PMID:28132765; (Hatching:Long-pec, RT-PCR) PMID:27754889
- scn1lab: (Larval:Days 7-13, RT-PCR) PMID:24002024; (Larval:Days 7-13, RT-PCR) PMID:28888969; 4 more
- zgc:110319: (Segmentation:1-4 somites, RNA in situ); (Blastula:High, RNA in situ); 32 more
- nppa: (Larval:Day 4, RT-PCR) PMID:31314708; (Larval:Day 4, RT-PCR) PMID:24353062; 19 more
- ldha: (Larval:Day 4, RT-PCR) PMID:29913146; (Adult, RT-PCR) PMID:16709914; 4 more
- col9a1b: (Larval:Day 5, RT-PCR) PMID:36444384; (Larval:Day 5, RT-PCR) PMID:31471293
- atat1: (Larval:Day 5, RT-PCR) PMID:34268305
- wu:fj59f04: (Cleavage:8-cell, RNA in situ) PMID:20423468; (Cleavage:4-cell, RNA in situ) PMID:20423468; 4 more
- sc:d0647: (Segmentation:26+ somites, RNA in situ); (Cleavage:64-cell, RNA in situ); 32 more
- bbs9: (Segmentation:1-4 somites, RNA in situ) PMID:22479622; (Segmentation:10-13 somites, RNA in situ) PMID:22479622
- slc34a2a: (Larval:Protruding-mouth, RT-PCR) PMID:18413783; (Hatching:Pec-fin, RT-PCR) PMID:18413783; 2 more
- ciao3: (Pharyngula:Prim-25, RT-PCR) PMID:31677554; (Segmentation:5-9 somites, RT-PCR) PMID:31677554; 7 more
- zmynd12: (Pharyngula:Prim-15, RNA in situ); (Gastrula:90%-epiboly, RNA in situ); 32 more
- trpc4b: (Adult, RT-PCR) PMID:23943873
- opn1lw1: (Hatching:Pec-fin, RT-PCR) PMID:27811999; (Larval:Protruding-mouth, RT-PCR) PMID:21051334; 10 more
- orc6: (Segmentation:10-13 somites, RNA in situ); (Gastrula:Bud, RNA in situ); 7 more
- dcaf10: (Blastula:Sphere, RNA in situ); (Gastrula:75%-epiboly, RNA in situ); 32 more
- oc90: (Hatching:Pec-fin, RT-PCR) PMID:18000829; (Segmentation:20-25 somites, RT-PCR) PMID:18000829; 11 more
- mycbp2: (Larval:Protruding-mouth, RT-PCR) PMID:20143133; (Cleavage:4-cell, RT-PCR) PMID:20143133; 5 more
- kcnab1a: (Segmentation:10-13 somites, RNA in situ); (Gastrula:Shield, RNA in situ); 7 more
- parn: (Larval:Day 4, RNA in situ) PMID:37340076; (Larval:Protruding-mouth, RNA in situ) PMID:37340076; 7 more
- fbn1: (Larval:Days 7-13, RT-PCR) PMID:42025244; (Larval:Protruding-mouth, RT-PCR) PMID:42025244; 3 more
- zfand6: (Larval:Protruding-mouth, RT-PCR) PMID:26963759; (Pharyngula:Prim-5, RT-PCR) PMID:26963759; 1 more
- plekha8: (Cleavage:64-cell, RNA in situ); (Cleavage:4-cell, RNA in situ); 32 more
- xrcc5: (Segmentation:26+ somites, RT-PCR) PMID:15914672; (Blastula:Dome, RT-PCR) PMID:15914672; 35 more
- adra1d: (Larval:Day 5, RT-PCR) PMID:32209227
- ldb1b: (Segmentation:14-19 somites, RNA in situ) PMID:9507128; (Pharyngula:Prim-5, RNA in situ) PMID:9507128; 1 more
- pbk (PDZ binding kinase): (Pharyngula:Prim-5, RNA in situ); (Cleavage:64-cell, RNA in situ); 32 more
- mat2al: (Segmentation:14-19 somites, RT-PCR) PMID:22480165; (Segmentation:26+ somites, RT-PCR) PMID:22480165; 15 more
- cmlc1: (Larval:Protruding-mouth, RT-PCR) PMID:25355883; (Pharyngula:Prim-5, RT-PCR) PMID:22884798
- pabpc1a: (Pharyngula:Prim-5, RNA in situ) PMID:22232654
- foxo1b: (Larval:Day 6, RT-PCR) PMID:40784650
- jmjd6: (Segmentation:5-9 somites, RNA in situ) PMID:26924789; (Segmentation:1-4 somites, RNA in situ) PMID:15469976; 4 more
- tspan3a: (Zygote:1-cell, RNA in situ); (Blastula:512-cell, RNA in situ); 32 more
- mybl2b: (Blastula:High, RT-PCR) PMID:19278998; (Segmentation:14-19 somites, RT-PCR) PMID:19278998; 25 more
- lgi2a: (Larval:Protruding-mouth, RT-PCR) PMID:22053218; (Pharyngula:Prim-5, RT-PCR) PMID:22053218
- cct5: (Larval:Protruding-mouth, mass spec) PMID:18212345; (Larval:Day 4, mass spec) PMID:18212345; 1 more
- guca1b: (Larval:Protruding-mouth, RT-PCR) PMID:40429749
- myo9aa: (Hatching:Long-pec, RT-PCR) PMID:27259756; (Larval:Day 4, RT-PCR) PMID:27259756; 6 more
- cimap1d (CIMAP1 family member D): (Larval:Day 5, RT-PCR) PMID:19936986; (Pharyngula:Prim-5, RT-PCR) PMID:19936986; 11 more
- ighm: (Segmentation:20-25 somites, RNA in situ); (Adult, RT-PCR) PMID:25725401; 22 more
- dnmt3ab: (Segmentation:1-4 somites, RNA in situ) PMID:24509247; (Blastula:High, RT-PCR) PMID:22450363; 10 more
- dis3l: (Blastula:256-cell, mass spec) PMID:33600438; (Blastula:512-cell, mass spec) PMID:33600438; 1 more
- rps9: (Hatching:Long-pec, RT-PCR) PMID:31619461; (Pharyngula:Prim-5, RT-PCR) PMID:31619461; 1 more
- tmem67: (Larval:Day 5, RT-PCR) PMID:33574160
- bida: (Larval:Day 5, RT-PCR) PMID:34111665; (Larval:Day 5, RT-PCR) PMID:33514607; 27 more
- apc: (Blastula:512-cell, RT-PCR) PMID:25335865; (Larval:Protruding-mouth, RT-PCR) PMID:31237961; 3 more
- igsf11: (Segmentation:1-4 somites, RNA in situ); (Gastrula:Germ-ring, RNA in situ); 32 more
- ca5a: (Segmentation:5-9 somites, RNA in situ) PMID:31094706; (Segmentation:1-4 somites, RNA in situ) PMID:31094706
- ly6m7: (Segmentation:5-9 somites, RNA in situ) PMID:26113395; (Zygote:1-cell, RNA in situ) PMID:26113395; 63 more
- dcc: (Hatching:Long-pec, RT-PCR) PMID:12351191; (Pharyngula:High-pec, RT-PCR) PMID:12351191; 4 more
- trpa1a: (Larval:Protruding-mouth, RT-PCR) PMID:35168237; (Adult, RT-PCR) PMID:23943873
- atf5b: (Larval:Day 5, RT-PCR) PMID:39260590; (Larval:Day 5, RT-PCR) PMID:35226401; 12 more
- cyyr1: (Blastula:Dome, RT-PCR) PMID:21281742; (Blastula:Sphere, RT-PCR) PMID:21281742; 5 more
- nlgn1: (Pharyngula:Prim-5, RT-PCR) PMID:20063411; (Pharyngula:Prim-5, RT-PCR) PMID:20034102; 44 more
- socs5b: (Pharyngula:Prim-5, RT-PCR) PMID:39334830
- ogt.1: (Gastrula:75%-epiboly, RNA in situ) PMID:19383152; (Blastula:256-cell, RNA in situ) PMID:19383152; 2 more
- hoxd12a: (Pharyngula:Prim-25, RT-PCR) PMID:17851529
- bcl7ba: (Gastrula:Shield, RNA in situ); (Segmentation:14-19 somites, RNA in situ); 32 more
- azi2: (Gastrula:Shield, RNA in situ); (Blastula:1k-cell, RNA in situ); 32 more
- tmem259: (Blastula:128-cell, RNA in situ); (Zygote:1-cell, RNA in situ); 32 more
- hnrnpul1 (heterogeneous nuclear ribonucleoprotein U like 1): (Gastrula:Bud, RNA in situ); (Zygote:1-cell, RNA in situ); 34 more
- oxsr1b (oxidative stress responsive kinase 1b): (Pharyngula:Prim-5, RT-PCR) PMID:36292952; (Adult, RT-PCR) PMID:36292952; 3 more
- gdi1: (Pharyngula:Prim-5, RNA in situ); (Gastrula:90%-epiboly, RNA in situ); 32 more
- igfn1.1: (Juvenile:Days 30-44, RNA-seq) PMID:40649845
- ubl4a (ubiquitin like 4A): (Blastula:Oblong, RNA in situ); (Segmentation:1-4 somites, RNA in situ); 32 more
- hspa1b: (Pharyngula:Prim-5, RNA-seq) PMID:39760245
- hsd3b1 (hydroxy-delta-5-steroid dehydrogenase, 3 beta- and steroid delta-isomerase 1): (Hatching:Pec-fin, RT-PCR) PMID:25974401; (Larval:Day 4, RT-PCR) PMID:25974401; 6 more
- mgst3b: (Larval:Day 4, RT-PCR) PMID:22046393; (Hatching:Long-pec, RT-PCR) PMID:26354112
- hpxa: (Pharyngula:Prim-25, RT-PCR) PMID:24751692; (Larval:Days 7-13, RT-PCR) PMID:41268363; 11 more
- arhgef10 (Rho guanine nucleotide exchange factor 10): (Gastrula:Shield, RNA in situ) PMID:35078560; (Gastrula:Bud, RNA in situ) PMID:35078560
- slc25a48: (Blastula:1k-cell, RNA in situ); (Hatching:Long-pec, RNA in situ); 32 more
- enc3: (Blastula:Oblong, RT-PCR) PMID:23201577; (Hatching:Long-pec, RT-PCR) PMID:23201577; 35 more
- pex11g: (Hatching:Pec-fin, RNA in situ); (Gastrula:Bud, RNA in situ); 32 more
- pbx2 (pre-B-cell leukemia homeobox 2): (Gastrula:50%-epiboly, RNA in situ); (Gastrula:90%-epiboly, RNA in situ); 37 more
- atp6v1d: (Larval:Protruding-mouth, RT-PCR) PMID:27171500; (Larval:Day 4, RT-PCR) PMID:27171500
- rhogc: (Adult, RT-PCR) PMID:15894457
- ttll10: (Larval:Protruding-mouth, RT-PCR) PMID:40992551
- napga: (Blastula:30%-epiboly, RNA in situ); (Cleavage:8-cell, RNA in situ); 32 more
- hnrnph1: (Hatching:Long-pec, RNA in situ); (Pharyngula:High-pec, RNA in situ); 32 more
- etv5a: (Gastrula:Germ-ring, RT-PCR) PMID:24101720; (Segmentation:5-9 somites, RT-PCR) PMID:24101720; 37 more
- zgc:153284: (Zygote:1-cell, RT-PCR) PMID:39987415
- nsmce4a: (Segmentation:14-19 somites, RNA in situ); (Segmentation:1-4 somites, RNA in situ); 8 more
- slc39a14 (solute carrier family 39 member 14): (Blastula:1k-cell, RT-PCR) PMID:27231142; (Larval:Day 5, RT-PCR) PMID:27231142; 10 more
- sfrp5: (Pharyngula:Prim-5, RT-PCR) PMID:21911385; (Gastrula:Shield, RT-PCR) PMID:21911385
- nutf2: (Hatching:Pec-fin, RNA in situ); (Zygote:1-cell, RNA in situ); 32 more
- mir429b: (Larval:Day 4, RT-PCR) PMID:19397817; (Larval:Protruding-mouth, RT-PCR) PMID:19397817
- git2b: (Gastrula:Bud, RNA in situ) PMID:21034731; (Gastrula:50%-epiboly, RNA in situ) PMID:21034731; 4 more
- ppm1db: (Blastula:512-cell, RNA in situ); (Zygote:1-cell, RNA in situ); 32 more
- tlr2 (toll-like receptor 2): (Blastula:256-cell, RT-PCR) PMID:16552074; (Blastula:256-cell, RNA in situ); 77 more
- nansa: (Gastrula:75%-epiboly, mass spec) PMID:16412219
- gsk3ba: (Gastrula:Shield, RT-PCR) PMID:25335865; (Cleavage:8-cell, RT-PCR) PMID:25335865; 4 more
- sparc: (Segmentation:1-4 somites, RT-PCR) PMID:18784957; (Pharyngula:Prim-15, RT-PCR) PMID:18430553; 51 more
- atxn1b: (Pharyngula:Prim-5, RT-PCR) PMID:34768779; (Segmentation:5-9 somites, RT-PCR) PMID:34768779; 8 more
- znf654: (Zygote:1-cell, RNA in situ); (Blastula:128-cell, RNA in situ); 32 more
- itgb3b: (Larval:Day 4, RT-PCR) PMID:17626277; (Hatching:Pec-fin, northern) PMID:17626277; 15 more
- noxo1b: (Larval:Days 14-20, RT-PCR) PMID:36736605
- tnnt2a (troponin T type 2a (cardiac)): (Larval:Protruding-mouth, RT-PCR) PMID:21303839; (Adult, RT-PCR) PMID:21303839; 6 more
- hs6st3b: (Cleavage:2-cell, RNA in situ) PMID:17075883; (Gastrula:Germ-ring, RNA in situ) PMID:17075883
- ncbp2: (Gastrula:75%-epiboly, RNA in situ); (Blastula:High, RNA in situ); 32 more
- phc1: (Pharyngula:Prim-15, RNA in situ) PMID:33230303; (Pharyngula:Prim-15, RT-PCR) PMID:33230303
- dnmt3bb.3: (Gastrula:Shield, RT-PCR) PMID:16236173; (Cleavage:8-cell, RT-PCR) PMID:16236173; 24 more
- polr2l: (Segmentation:14-19 somites, RNA in situ); (Blastula:30%-epiboly, RNA in situ); 32 more
- nt5c2b: (Blastula:Oblong, RNA in situ); (Blastula:128-cell, RNA in situ); 33 more
- slc2a2: (Segmentation:1-4 somites, RT-PCR) PMID:19458281; (Gastrula:75%-epiboly, RT-PCR) PMID:19776250; 40 more
- nanog: (Zygote:1-cell, RT-PCR) PMID:21967637; (Zygote:1-cell, RNA in situ) PMID:32702011; 38 more
